Organism: Candida albicans SC5314
Source: Gene Ontology annotations
Aspect: molecular function
Evidence codes: IBA biological aspect of ancestor; NAS non-traceable author statement

Genes annotated directly (2):
- CYS3: enables, IBA
- SPL1 (Spl1p): enables, NAS PMID:15387822

GO term: cystathionine gamma-lyase activity
Catalysis of the reaction: L-cystathionine + H2O = 2-oxobutanoate + L-cysteine + NH4+.
Identifier: GO:0004123
Parent terms: is a carbon-sulfur lyase activity
